Relations of Homo sapiens LMAN1L in curated interaction databases, through Pathway Commons

LMAN1L interacts with ESR2 (BioGRID) [PMID 29509190]; FKBP14 (BioGRID) [PMID 33961781]; LMAN1 (BioGRID) [PMID 33961781]; LRRK1 (IntAct) [PMID 24947832]; MAN2A2 (BioGRID) [PMID 33961781]; SEC11C (BioGRID) [PMID 33961781]; SPCS1 (BioGRID) [PMID 33961781]; SPCS2 (BioGRID) [PMID 33961781]; TMEM38B (BioGRID) [PMID 33961781].